# GTF2F2 (general transcription factor IIF subunit 2)

Organism: Homo sapiens
Source: RegNetwork

Targets (22):
AHR AR ARNT ATF2 ATF4 CEBPG CREB1 FOS GTF2B GTF2E1 GTF2E2 GTF2F1 GTF2F2 HTATSF1 JUN KLF5 MSX2 POLR2E TAF5 TBP TRAM2 URI1
